Organism: Homo sapiens
Source: miEAA, miRPathDB GO Biological process mature

microRNAs (11):
hsa-miR-125b-5p hsa-miR-15b-5p hsa-miR-16-5p hsa-miR-203a-3p hsa-miR-331-3p hsa-miR-34a-3p hsa-miR-34a-5p hsa-miR-3618 hsa-miR-494-3p hsa-miR-615-3p hsa-miR-744-5p

microRNA set: protein-containing complex disassembly
